Gene set: Essential tremor
Species: Homo sapiens
Database: Enrichr library PheWeb 2019
Set type: genes mapped to variants associated with a trait
Resource: http://pheweb.sph.umich.edu/

Genes (23):
ABCA13, ADRA2C, CELF4, CNTN6, DOCK4, EMX2, FAM149A, GATA5, GRIP1, IRX1, KCTD7, LHFPL3, LINC02864, NELL1, NFIB, RHBDD1, SERBP1, TBXAS1, TENT5A, TSPAN17, UNC5D, USP38, VANGL1
